# granulocyte colony-stimulating factor binding (GO:0051916)

Organism: Mus musculus
Source: miEAA, GO Annotations indirect mature

microRNAs (11):
- mmu-miR-122-5p
- mmu-miR-129-1-3p
- mmu-miR-129-2-3p
- mmu-miR-1896
- mmu-miR-3064-5p
- mmu-miR-3085-3p
- mmu-miR-3087-3p
- mmu-miR-3110-5p
- mmu-miR-335-3p
- mmu-miR-3470a
- mmu-miR-5125
